cellular response to prostaglandin E stimulus
Rattus norvegicus, Gene Ontology annotations

Any process that results in a change in state or activity of a cell (in terms of movement, secretion, enzyme production, gene expression, etc.) as a result of a prostagladin E stimulus.

Identifier: GO:0071380
Parent terms: is a response to prostaglandin E; is a cellular response to prostaglandin stimulus; is a cellular response to alcohol; is a cellular response to ketone
Aspect: biological process
Evidence codes: IBA biological aspect of ancestor; IEA electronic annotation; IEP expression pattern; IMP mutant phenotype; ISO sequence orthology

Genes annotated directly (12):
- Adamts1 (ADAM metallopeptidase with thrombospondin type 1 motif, 1): involved in, IEP PMID:11108265
- Akap8 (A-kinase anchoring protein 8): involved in, IEA; ISO
- Ccr7 (C-C motif chemokine receptor 7): involved in, IEA; ISO
- Fn1 (fibronectin 1): involved in, IEP PMID:15833739
- Igfbp7 (insulin-like growth factor binding protein 7): involved in, IEP PMID:10218947
- Mapk1 (mitogen activated protein kinase 1): involved in, IEP PMID:11875501
- Pax6 (paired box 6): involved in, IEP PMID:23257891
- Pparg (peroxisome proliferator-activated receptor gamma): involved in, IEP PMID:10797535
- Ptger2 (prostaglandin E receptor 2): involved in, IBA; IEA; ISO
- Ptger3 (prostaglandin E receptor 3): involved in, IMP PMID:11278900
- Ptger4 (prostaglandin E receptor 4): involved in, IEP PMID:11248657; IMP PMID:11278900; IBA
- Sfrp1 (secreted frizzled-related protein 1): involved in, IEP PMID:16149051; ISO

Genes annotated directly: involved in, ISO (4):
Ccl21, Ccl19, Tnfsf4, Adcy6

Genes annotated directly: acts upstream of or within, ISO (7):
Acaca, P2ry6, Prkce, Akt1, P2ry4, Prkaa1, Prkaa2
